Organism: Danio rerio
Source: Alliance of Genome Resources disease annotations
Evidence codes: IEA electronic annotation

Associated genes (44):
- col1a1b (collagen, type I, alpha 1b): implicated via orthology, IEA based on COL1A1 (Hsa)
- tnfa (tumor necrosis factor a (TNF superfamily, member 2)): implicated via orthology, IEA based on TNF (Hsa)
- tert (telomerase reverse transcriptase): marker via orthology, IEA based on TERT (Hsa)
- cfb (complement factor B): marker via orthology, IEA based on CFB (Hsa)
- gh1 (growth hormone 1): implicated via orthology, IEA based on GH1 (Hsa)
- mhc2dbb (major histocompatibility complex class II DBB gene): implicated via orthology, IEA based on HLA-DQB1 (Hsa)
- apobb.1 (apolipoprotein Bb, tandem duplicate 1): marker via orthology, IEA based on APOB (Hsa)
- mhc1uma (major histocompatibility complex class I UMA): implicated via orthology, IEA based on HFE (Hsa)
- klf1 (KLF transcription factor 1): implicated via orthology, IEA based on Klf1 (Mmu)
- apoea (apolipoprotein Ea): marker via orthology, IEA based on APOE (Hsa)
- bcl11aa (BCL11 transcription factor A a): implicated via orthology, IEA based on BCL11A (Hsa)
- mhc1zca (major histocompatibility complex class I ZCA): implicated via orthology, IEA based on HFE (Hsa)
- apoba (apolipoprotein Ba): marker via orthology, IEA based on APOB (Hsa)
- hbs1l (HBS1 like translational GTPase): implicated via orthology, IEA based on HBS1L (Hsa)
- hbba2: implicated via orthology, IEA based on HBB (Hsa), Hbb-b1 (Mmu)
- pon1 (paraoxonase 1): marker via orthology, IEA based on PON1 (Hsa)
- gata1b (GATA binding protein 1b): implicated via orthology, IEA based on GATA1 (Hsa)
- gata1a (GATA binding protein 1a): implicated via orthology, IEA based on GATA1 (Hsa)
- mhc2dgb (major histocompatibility complex class II DGB gene): implicated via orthology, IEA based on HLA-DQB1 (Hsa)
- bfb (complement component bfb): marker via orthology, IEA based on CFB (Hsa)
- mhc1uba (major histocompatibility complex class I UBA): implicated via orthology, IEA based on HFE (Hsa)
- mhc2dcb (major histocompatibility complex class II DCB gene): implicated via orthology, IEA based on HLA-DQB1 (Hsa)
- col1a1a (collagen, type I, alpha 1a): implicated via orthology, IEA based on COL1A1 (Hsa)
- mhc1zea (major histocompatibility complex class I ZEA): implicated via orthology, IEA based on HFE (Hsa)
- igfbp3 (insulin like growth factor binding protein 3): marker via orthology, IEA based on IGFBP3 (Hsa)
- gsr (glutathione-disulfide reductase): marker via orthology, IEA based on GSR (Hsa)
- mhc2d8.45b1 (major histocompatibility complex class II d8.45b1): implicated via orthology, IEA based on HLA-DQB1 (Hsa)
- mhc1zja (major histocompatibility complex class I ZJA): implicated via orthology, IEA based on HFE (Hsa)
- mhc1zba (major histocompatibility complex class I ZBA): implicated via orthology, IEA based on HFE (Hsa)
- mhc1zfa (major histocompatibility complex class I ZFA): implicated via orthology, IEA based on HFE (Hsa)
- smtlb: implicated via orthology, IEA based on GH1 (Hsa)
- apoeb (apolipoprotein Eb): marker via orthology, IEA based on APOE (Hsa)
- il6: marker via orthology, IEA based on IL6 (Hsa)
- gstt1b (glutathione S-transferase theta 1b): implicated via orthology, IEA based on GSTT1 (Hsa)
- bcl11ab (BCL11 transcription factor A b): implicated via orthology, IEA based on BCL11A (Hsa)
- hamp (hepcidin antimicrobial peptide): marker via orthology, IEA based on HAMP (Hsa)
- cfbl (complement factor b, like): marker via orthology, IEA based on CFB (Hsa)
- tnfb (tumor necrosis factor b (TNF superfamily, member 2)): implicated via orthology, IEA based on TNF (Hsa)
- mhc1zda (major histocompatibility complex class I ZDA): implicated via orthology, IEA based on HFE (Hsa)
- smtla (somatolactin alpha): implicated via orthology, IEA based on GH1 (Hsa)
- gstt1a (glutathione S-transferase theta 1a): implicated via orthology, IEA based on GSTT1 (Hsa)
- hp (haptoglobin): marker via orthology, IEA based on HP (Hsa)
- apobb.2 (apolipoprotein Bb, tandem duplicate 2): marker via orthology, IEA based on APOB (Hsa)
- mhc2dab (major histocompatibility complex class II DAB gene): implicated via orthology, IEA based on HLA-DQB1 (Hsa)

Further genes annotated to more specific terms (2):
ins insb

Disease: beta thalassemia
A thalassemia characterized by the reduced or absent synthesis of the beta globin chains of hemoglobin.
Identifier: DOID:12241
Synonyms: Beta-thalassemia, lermontov type; beta thalassemias; beta Type Microcytemia; beta Type Microcytemias; beta Type Thalassemia; beta Type Thalassemias
Parent terms: is a thalassemia
Child terms with annotated genes: autosomal dominant beta thalassemia (1); beta-thalassemia major (3); delta beta-thalassemia (1); X-linked thrombocytopenia with beta-thalassemia (2)
